CDH16 (Homo sapiens): relations recorded in MSigDB transcription factor motif sets

CDH16 has its expression controlled by CEBPA; ESR1; ESRRA; HNF1A; ONECUT1; PAX2; PAX4; PAX5; SF1; SREBF1; TCF3; ZEB1.